# GO0043235 receptor complex

Organism: Mus musculus
Source: miEAA, miRWalk GO mature

microRNAs (24):
- mmu-miR-324-3p
- mmu-miR-27b-3p
- mmu-let-7b-5p
- mmu-miR-136-5p
- mmu-miR-340-5p
- mmu-miR-425-5p
- mmu-miR-541-5p
- mmu-miR-124-3p
- mmu-miR-24-3p
- mmu-miR-122-5p
- mmu-miR-106b-5p
- mmu-miR-7b-5p
- mmu-miR-9-5p
- mmu-miR-223-3p
- mmu-miR-140-5p
- mmu-miR-503-5p
- mmu-miR-301b-3p
- mmu-miR-93-5p
- mmu-miR-297a-5p
- mmu-miR-17-5p
- mmu-miR-23b-3p
- mmu-miR-15a-5p
- mmu-miR-155-5p
- mmu-miR-20a-5p
